Organism: Homo sapiens
Source: Enrichr library PFOCR Pathways 2023
Set type: genes read from a pathway figure of a published paper
Resource: https://pfocr.wikipathways.org/

Genes (9):
NOD2, TLR8, TLR1, DEFB4A, HAMP, DBP, CD40, VDR, TLR2

Gene list: PMC4488779 F2
Study: PMC4488779
